Organism: Gallus gallus
Source: Gene Ontology annotations
Aspect: cellular component
Evidence codes: IBA biological aspect of ancestor; IEA electronic annotation; ISS sequence or structural similarity

Genes annotated directly (5):
- TAF8 (TATA-box binding protein associated factor 8): part of, IEA; ISS; IBA
- TBP (TATA-box binding protein): part of, ISS; IEA
- GTF2A1L: part of, IBA
- TAF9 (TATA-box binding protein associated factor 9): part of, IBA; IEA
- TAF10 (TATA-box binding protein associated factor 10): part of, IBA; IEA

Genes annotated directly: part of, IEA; IBA (8):
A0A8V0XW40, TAF1, TAF4B, TAF4, TAF3, TAF7, TAF2, TAF11

Genes annotated directly: part of, IEA (4):
ERCC3 GTF2E1 TAF12 GTF2H3

GO term: transcription factor TFIID complex
A complex composed of TATA binding protein (TBP) and TBP associated factors (TAFs); the total mass is typically about 800 kDa. Most of the TAFs are conserved across species. In TATA-containing promoters for RNA polymerase II (Pol II), TFIID is believed to recognize at least two distinct elements, the TATA element and a downstream promoter element. TFIID is also involved in recognition of TATA-less Pol II promoters. Binding of TFIID to DNA is necessary but not sufficient for transcription initiation from most RNA polymerase II promoters.
Identifier: GO:0005669
Parent terms: is a RNA polymerase II transcription regulator complex; part of RNA polymerase II, holoenzyme
